# mRNA m(6)A methyltransferase activity

Organism: Danio rerio
Source: Gene Ontology annotations
Aspect: molecular function
Evidence codes: IBA biological aspect of ancestor; IEA electronic annotation; IMP mutant phenotype; ISS sequence or structural similarity

Catalysis of the reaction: an adenosine in mRNA + S-adenosyl-L-methionine = an N(6)-methyladenosine in mRNA + H+ + S-adenosyl-L-homocysteine. This activity is the methylation of adenines in mRNA with the consensus sequence RRACH, where R is a purine, and H is C, A, or U.

Genes annotated directly (4):
- hpda (4-hydroxyphenylpyruvate dioxygenase a): enables, IEA; ISS
- mettl14 (methyltransferase 14, N6-adenosine-methyltransferase non-catalytic subunit): enables, ISS
- mettl16 (methyltransferase 16, N6-methyladenosine): enables, IEA; ISS; IBA
- mettl3 (methyltransferase like 3): enables, IMP PMID:28869969; IMP PMID:33788967; IEA; ISS; 1 more

Shown not to apply (1):
- mettl14 : enables, ISS

Identifier: GO:0001734
Synonyms: mRNA (N6-adenosine)-methyltransferase activity
Parent terms: is a mRNA methyltransferase activity
